Organism: Danio rerio
Source: ZFIN single-gene phenotypes, by affected structure or process
Aspect: biological process

Genes whose perturbation gives this phenotype (4):
- gcm2 (GCM transcription factor 2): (disrupted) AB + MO5-gcm2 ZDB-PUB-130830-12
- slc12a10.2 (solute carrier family 12 member 10, tandem duplicate 2): (disrupted) AB + MO1-slc12a10.2 ZDB-PUB-130830-12
- slc4a1b (solute carrier family 4 member 1b (Diego blood group)): (process quality) WT + MO1-slc4a1b ZDB-PUB-101209-7
- slc9a3.2 (solute carrier family 9 member A3, tandem duplicate 2): (disrupted) AB + MO2-slc9a3.2 ZDB-PUB-130830-12

Further genes annotated to more specific terms (3):
ap1b1 atp6v1aa nr3c1

Phenotype: sodium ion homeostasis
Any process involved in the maintenance of an internal steady state of sodium ions within an organism or cell.
Identifier: GO:0055078
Parent terms: is a monoatomic cation homeostasis; is a inorganic ion homeostasis
Child terms with annotated genes: intracellular sodium ion homeostasis (3)
